LINC00273
Homo sapiens, miEAA, NPInter precursor

microRNAs (7):
- hsa-mir-122
- hsa-mir-137
- hsa-mir-24-1
- hsa-mir-32
- hsa-mir-320a
- hsa-mir-421
- hsa-mir-6807
